Organism: Canis lupus familiaris
Source: Gene Ontology annotations
Aspect: biological process
Evidence codes: IBA biological aspect of ancestor; IEA electronic annotation

Genes annotated directly (4):
- CPB2 (carboxypeptidase B2): involved in, IEA; IBA
- FGA (fibrinogen alpha chain): involved in, IBA; IEA
- FGG (fibrinogen gamma chain): involved in, IBA; IEA
- PLG (plasminogen): involved in, IBA

Genes annotated directly: involved in, IEA (6):
ANGPTL6, F2, FGB, FGL1, FGL2, PLAU

GO term: fibrinolysis
A process that solubilizes fibrin in the bloodstream of a multicellular organism, chiefly by the proteolytic action of plasmin.
Identifier: GO:0042730
Parent terms: is a negative regulation of blood coagulation
